GO term: SUMO activating enzyme complex
Species: Sus scrofa
Database: Gene Ontology annotations
Description: A conserved heterodimeric complex with SUMO activating enzyme activity.
Identifier: GO:0031510
Synonyms: SAE; SUMO E1 activator enzyme complex
Parent terms: is a nuclear protein-containing complex; is a catalytic complex
Aspect: cellular component
Evidence codes: IBA biological aspect of ancestor; IEA electronic annotation

Genes annotated directly (2):
- SAE1 (SUMO1 activating enzyme subunit 1): part of, IBA
- UBA2 (ubiquitin like modifier activating enzyme 2): part of, IBA; IEA
